# USP34

Organism: Homo sapiens
Source: Harmonizome dataset Pathway Commons Protein-Protein Interactions
Set type: interacting protein
Association: protein-protein associations from low-throughput or high-throughput protein-protein interaction data
Measurement: association by data aggregation

ubiquitin specific peptidase 34.  (NCBI Entrez Gene Database, 9736)

Genes (238):
MZT2B, HBA2, UBQLN4, RNF146, UBR4, UCHL3, PGGT1B, RTCB, HSPA1B, DDX3X, UFM1, CAPZA1, RACK1, UBE2L3, SNX22, UBA2, H4C6, EWSR1, ATP6V1B2, SRXN1, TUBB4B, EEF1A2, H2BC21, H1-3, ARNT,
SACK1D, TMED9, BCLAF1, SACK1H, TNKS, CSNK2A1, DDX5, RPL32, BACH1, SMAD6, UBC, RPL14, ERH, RPL23, ELP2, USP7, RPS14, CSNK1D, RPL8, AGO1, UBQLN2, ZFYVE19, UBE2C, UBE2V1, RPLP2,
EPM2AIP1, SNRNP70, RTRAF, MZT2A, YBX3, PPP1CB, RPS2, MYL12A, RPL24, PRPF19, DCAF1, UFC1, UBQLN1, RPS8, TSR1, RPL31, HSPA8, ANP32B, RPS4X, VPS4B, SERBP1, SUPT4H1, UNC45A, CSNK1E, SACK1B,
RPS19, EIF3A, SEC13, SKIC3, DBR1, MRPS22, EIF3E, FAM151B, SLC25A4, RPS5, TICAM2, USP11, THRAP3, EIF3H, GTF2I, BYSL, HNRNPA1, H2AJ, FNTA, HNRNPAB, SMURF2, RPS9, RPS13, TCEAL1, TNKS2,
ITCH, MRPS35, KDM1A, XRCC6, YBX1, WWP1, TMED2, CMAS, H2BC15, MRPL17, POLR2H, PABPC1, HADHA, STAM, RPL10A, UBL7, PRPF8, SNX24, RPS11, MRPS23, OBSL1, MRPL12, DDA1, UBE4B, HSPA6,
H1-2, RPS6, RPS23, UBA52, UBB, RPL27, RPS27L, YBEY, TNRC6B, EIF3F, TSLIG3A, DYNLL2, UBXN7, RPL30, EIF3M, USP9X, CD2AP, WASHC4, RPL28, RPS15A, SET, SART3, ACACA, CHCHD2, RPL27A,
SEC16A, RPS20, RPL29, AHCYL1, ZNRD2, MYH10, RPL18, DDX1, RPL23A, UBE2O, AGO3, RPL10, TMED10, SEC24A, POLDIP2, TMED1, C1QBP, TRIM11, AXIN1, AXIN2, MAMDC2, ZNF618, POLR2C, UNK, TUBB,
NAP1L1, ATM, SNRPD1, UBE2V2, WWP2, RPS25, CSNK2B, HNRNPA2B1, SULT1A1, WDR5, CSNK1A1, S100A8, TTLL12, RPL22, SACK1G, EIF3CL, GPC4, SIRT7, ALYREF, HNRNPU, GTF3C3, CAPZB, DDX21, NASP, EIF4EBP3,
RPL11, CSNK2A2, PPP1CC, RPL18A, SNRNP200, RPS12, EIF3I, UBXN1, TUBA1A, RPL7, TMED7, RASAL2, DYNLL1, ZRANB2, NQO2, RPS3, LAGE3, HADHB, UBR5, DAP3, FAF1, SKIC8, SOX2, RPS16, RPSA,
ANP32A, PPP1CA, RPLP0, RPL4, RPL36, NPM1, RPL6, HMMR, DHX57, MRPS28, SEC23B, UBE2D1, HNRNPM

Link: http://www.ncbi.nlm.nih.gov/gene/9736
